Organism: Mus musculus (genes given as human orthologs)
Source: Harmonizome dataset MPO Gene-Phenotype Associations
Set type: phenotype
Association: gene-phenotype associations from phenotyping studies of knockout mice
Measurement: association by various assays depending on phenotype

Genes (33):
- PKD1 (polycystin 1, transient receptor potential channel interacting)
- EVC (EvC ciliary complex subunit 1)
- SIK3 (SIK family kinase 3)
- IHH (Indian hedgehog signaling molecule)
- FGFR3 (fibroblast growth factor receptor 3)
- MGP (matrix Gla protein)
- IFT80 (intraflagellar transport 80)
- SPRED2 (sprouty related EVH1 domain containing 2)
- PAPSS2 (3'-phosphoadenosine 5'-phosphosulfate synthase 2)
- CREB3L2 (cAMP responsive element binding protein 3 like 2)
- PRKCD (protein kinase C delta)
- ROR2 (ROR family WNT receptor 2)
- THRA (thyroid hormone receptor alpha)
- GHR (growth hormone receptor)
- IGF1 (insulin like growth factor 1)
- PRRX1 (paired related homeobox 1)
- COL2A1 (collagen type II alpha 1 chain)
- EGR2 (early growth response 2)
- DYM (dymeclin)
- CSGALNACT1 (chondroitin sulfate N-acetylgalactosaminyltransferase 1)
- ITGA10 (integrin subunit alpha 10)
- SNAP25 (synaptosome associated protein 25)
- NPR2 (natriuretic peptide receptor 2)
- FGFR2 (fibroblast growth factor receptor 2)
- TWSG1 (twisted gastrulation BMP signaling modulator 1)
- LGALS3 (galectin 3)
- XYLT1 (xylosyltransferase 1)
- NLRP3 (NLR family pyrin domain containing 3)
- EVC2 (EvC ciliary complex subunit 2)
- MEX3C (mex-3 RNA binding family member C)
- SMPD3 (sphingomyelin phosphodiesterase 3)
- FOSL2 (FOS like 2, AP-1 transcription factor subunit)
- NPPC (natriuretic peptide C)

Set: decreased width of hypertrophic chondrocyte zone
decreased width of cartilage cell matrix layer (Mammalian Phenotype Ontology, MP_0003409)
Link: http://www.informatics.jax.org/searches/Phat.cgi?id=MP:0003409
